Organism: Escherichia coli K-12
Source: Gene Ontology annotations
Aspect: biological process
Evidence codes: IBA biological aspect of ancestor; IMP mutant phenotype

Genes annotated directly (1):
- shiA (shikimate:H(+) symporter): acts upstream of or within, IMP PMID:9524262 | involved in, IBA

GO term: shikimate transmembrane transport
The process in which shikimate is transported across a lipid bilayer, from one side of a membrane to the other.
Identifier: GO:0015733
Parent terms: is a monocarboxylic acid transport; is a organic hydroxy compound transport; is a carboxylic acid transmembrane transport
